postsynaptic membrane organization
Homo sapiens, Harmonizome dataset GO Biological Process Annotations 2025

The maintenance of membrane composition in a postsynaptic membrane, the specialized area of membrane facing the presynaptic membrane on the tip of the nerve ending and separated from it by a minute cleft (the synaptic cleft). (Gene Ontology, GO_0001941)

Link: http://amigo.geneontology.org/amigo/term/GO:0001941
Set type: biological process
Association: gene-biological process associations from curated gene annotations
Measurement: association by literature curation

Genes (17):
MUSK, RELN, GPHN, LLGL1, APOE, CHRNB1, NRXN1, NLGN2, NRXN2, LRRC4, NLGN3, SHANK3, SHISA7, NLGN1, LHFPL3, DNAJA3, CORIN
